HP_FOCAL_CLONIC_SEIZURE
Homo sapiens, MSigDB 2026.2.Hs, Human Phenotype Ontology

Focal clonic seizure. A focal clonic seizure is a type of focal motor seizure characterized by sustained rhythmic jerking, that is regularly repetitive. [https://orcid.org/0000-0002-1735-8178, PMID:11580774, PMID:28276060, PMID:28276064]

Exact source: HP:0002266

Members (47):
- ADAM22 (ADAM metallopeptidase domain 22)
- ATP1A3 (ATPase Na+/K+ transporting subunit alpha 3)
- CACNA2D1 (calcium voltage-gated channel auxiliary subunit alpha2delta 1)
- COQ4 (coenzyme Q4)
- CUX2 (cut like homeobox 2)
- DMXL2 (Dmx like 2)
- FRRS1L (ferric chelate reductase 1 like)
- FZR1 (fizzy and cell division cycle 20 related 1)
- GABBR2 (gamma-aminobutyric acid type B receptor subunit 2)
- GABRA1 (gamma-aminobutyric acid type A receptor subunit alpha1)
- GABRG2 (gamma-aminobutyric acid type A receptor subunit gamma2)
- GLUL (glutamate-ammonia ligase)
- GLYCTK (glycerate kinase)
- GNB1 (G protein subunit beta 1)
- GRIN2A (glutamate ionotropic receptor NMDA type subunit 2A)
- INPP4A (inositol polyphosphate-4-phosphatase type I A)
- KCNH5 (potassium voltage-gated channel subfamily H member 5)
- KCNK4 (potassium two pore domain channel subfamily K member 4)
- KCNQ2 (potassium voltage-gated channel subfamily Q member 2)
- KCNQ3 (potassium voltage-gated channel subfamily Q member 3)
- KCNT1 (potassium sodium-activated channel subfamily T member 1)
- LGI1 (leucine rich glioma inactivated 1)
- MICAL1 (microtubule associated monooxygenase, calponin and LIM domain containing 1)
- PACS2 (phosphofurin acidic cluster sorting protein 2)
- PCDH12 (protocadherin 12)
- PCDH19 (protocadherin 19)
- PEX1 (peroxisomal biogenesis factor 1)
- PEX3 (peroxisomal biogenesis factor 3)
- PIGA (phosphatidylinositol glycan anchor biosynthesis class A)
- PLCB1 (phospholipase C beta 1)
- PRRT2 (proline rich transmembrane protein 2)
- RELN (reelin)
- RNU2-2 (RNA, U2 small nuclear 2)
- RNU5B-1 (RNA, U5B small nuclear 1)
- SCN1A (sodium voltage-gated channel alpha subunit 1)
- SCN1B (sodium voltage-gated channel beta subunit 1)
- SCN2A (sodium voltage-gated channel alpha subunit 2)
- SCN8A (sodium voltage-gated channel alpha subunit 8)
- SCN9A (sodium voltage-gated channel alpha subunit 9)
- SLC12A5 (solute carrier family 12 member 5)
- SLC25A22 (solute carrier family 25 member 22)
- SMARCAL1 (SNF2 related chromatin remodeling annealing helicase 1)
- SRPX2 (sushi repeat containing protein X-linked 2)
- ST3GAL3 (ST3 beta-galactoside alpha-2,3-sialyltransferase 3)
- TBC1D24 (TBC1 domain family member 24)
- UFSP2 (UFM1 specific peptidase 2)
- WWOX (WW domain containing oxidoreductase)
